Gene list: Hepatovirus A 2A mature peptide
Species: Homo sapiens
Database: Enrichr library Virus-Host PPI P-HIPSTer 2020
Set type: human proteins that interact, or are predicted to interact, with a virus or viral protein
Resource: http://phipster.org/

Genes (20):
ATM, BRCA1, DAAM1, DIAPH1, ESR1, EVL, FASLG, GRB2, SFN, SRC, SRPK2, STAT1, STAT3, VARS1, YWHAB, YWHAE, YWHAG, YWHAH, YWHAQ, YWHAZ
